Organism: Sus scrofa
Source: Gene Ontology annotations
Aspect: biological process
Evidence codes: IEA electronic annotation

Genes annotated directly: involved in, IEA (7):
- SLC1A6 (solute carrier family 1 member 6)
- SLC1A7 (solute carrier family 1 member 7)
- SLC22A3 (solute carrier family 22 member 3)
- SLC29A2 (solute carrier family 29 member 2)
- SLC29A4 (solute carrier family 29 member 4)
- SLC6A11 (solute carrier family 6 member 11)
- SLC6A3 (solute carrier family 6 member 3)

Further genes annotated to more specific terms (8):
- SLC18A1 (solute carrier family 18 member A1)
- SLC18A2 (solute carrier family 18 member A2)
- SLC18A3 (solute carrier family 18 member A3)
- SLC18B1 (solute carrier family 18 member B1)
- SLC22A1 (solute carrier family 22 member 1)
- SLC22A2 (solute carrier family 22 member 2)
- SLC6A2 (solute carrier family 6 member 2)
- SLC6A4 (solute carrier family 6 member 4)

GO term: neurotransmitter uptake
The directed movement of neurotransmitters into neurons or glial cells. This process leads to inactivation and recycling of neurotransmitters.
Identifier: GO:0001504
Synonyms: neurotransmitter import
Parent terms: is a neurotransmitter transport; is a import into cell
Child terms with annotated genes: histamine uptake (4); neurotransmitter reuptake (10)
